# NONMMUG043916

Organism: Mus musculus
Source: miEAA, NPInter mature

microRNAs (4):
mmu-miR-329-3p, mmu-miR-6901-5p, mmu-miR-362-5p, mmu-miR-615-3p
